Relations of Homo sapiens SRD5A2 in MSigDB transcription factor motif sets, through Pathway Commons

SRD5A2 has its expression controlled by SP1; SRF.